Organism: Danio rerio
Source: Alliance of Genome Resources curated wild-type expression (part 2 of 2)
Aspect: zebrafish anatomy

Genes expressed here, continued:
- lepa: (Adult, RT-PCR) PMID:22841760
- lepr: (Adult, RT-PCR) PMID:19941865
- lhb: (Adult, RT-PCR) PMID:36801393; (Adult, RT-PCR) PMID:15728795
- lhcgr: (Adult, RT-PCR) PMID:41465365; (Adult, RT-PCR) PMID:39475794; 3 more
- lhx9: (Adult, RT-PCR) PMID:30300574
- linc.sox4a (linc RNA sox4a): (Adult, RT-PCR) PMID:31043511
- linc.thor: (Adult, RT-PCR) PMID:29245011
- lipca: (Adult, RT-PCR) PMID:24905963
- lmna (lamin A): (Adult, RT-PCR) PMID:21479207
- lpar1: (Adult, RT-PCR) PMID:18606866
- lpgat1: (Adult, RNA in situ) PMID:35508627
- lss: (Adult, RT-PCR) PMID:24357328
- ly86 (lymphocyte antigen 86): (Adult, RT-PCR) PMID:27402697; (Adult, RT-PCR) PMID:25681741
- malat1: (Adult, RT-PCR) PMID:31043511
- map1lc3b (microtubule-associated protein 1 light chain 3 beta): (Adult, RT-PCR) PMID:22580284
- mbnl1: (Adult, RT-PCR) PMID:18606240
- mbnl2: (Adult, RT-PCR) PMID:18606240
- mbnl3: (Adult, RT-PCR) PMID:18606240
- mboat4: (Adult, RT-PCR) PMID:26226634
- mc1r: (Adult, RT-PCR) PMID:17707598; (Adult, RT-PCR) PMID:20980662; 2 more
- mc2r (melanocortin 2 receptor): (Adult, RT-PCR) PMID:20138960; (Adult, RT-PCR) PMID:36290123
- mc3r: (Adult, RT-PCR) PMID:36290123
- mc4r: (Adult, RT-PCR) PMID:36290123
- mc5ra: (Adult, RT-PCR) PMID:36290123
- mc5rb: (Adult, RT-PCR) PMID:36290123
- mcm3: (Adult, RT-PCR) PMID:32267837
- mcoln1a: (Adult, RT-PCR) PMID:23585356
- mcoln1b: (Adult, RT-PCR) PMID:23585356
- mdkb (midkine b): (Adult, RT-PCR) PMID:21775673
- melk: (Adult, RT-PCR) PMID:16024803
- mettl3: (Adult, RT-PCR) PMID:29196300; (Adult, RNA in situ) PMID:29196300
- mgst1.1: (Adult, RT-PCR) PMID:25461745
- mgst1.2: (Adult, RT-PCR) PMID:25461745
- mgst2: (Adult, RT-PCR) PMID:25461745
- mgst3a: (Adult, RT-PCR) PMID:25461745
- mgst3b: (Adult, RT-PCR) PMID:25461745
- mid2: (Adult, RT-PCR) PMID:21789205
- mif: (Adult, RT-PCR) PMID:18068224
- mir101a: (Adult, RNA-seq) PMID:35020925
- mir101b: (Adult, RNA-seq) PMID:35020925
- mir10585: (Adult, RNA-seq) PMID:35020925
- mir107b: (Adult, RNA-seq) PMID:35020925
- mir10965-1: (Adult, RNA-seq) PMID:35020925
- mir10965-2: (Adult, RNA-seq) PMID:35020925
- mir10a: (Adult, RNA-seq) PMID:35020925
- mir10c: (Adult, RNA-seq) PMID:35020925
- mir10d: (Adult, RNA-seq) PMID:35020925
- mir122: (Adult, RNA-seq) PMID:35020925
- mir125c: (Adult, RNA-seq) PMID:35020925
- mir130b: (Adult, RNA-seq) PMID:35020925
- mir133c: (Adult, RNA-seq) PMID:35020925
- mir135b: (Adult, RNA-seq) PMID:35020925
- mir1388 (microRNA 1388): (Adult, RNA-seq) PMID:35020925
- mir140: (Adult, RNA-seq) PMID:35020925
- mir141: (Adult, RNA-seq) PMID:35020925
- mir144: (Adult, RNA-seq) PMID:35020925
- mir145: (Adult, RNA-seq) PMID:35020925
- mir146a: (Adult, RNA-seq) PMID:35020925
- mir150: (Adult, RNA-seq) PMID:35020925
- mir153b: (Adult, RNA-seq) PMID:35020925
- mir153c: (Adult, RNA-seq) PMID:35020925
- mir155: (Adult, RNA-seq) PMID:35020925
- mir15c: (Adult, RNA-seq) PMID:35020925
- mir16a: (Adult, RNA-seq) PMID:35020925
- mir16b: (Adult, RNA-seq) PMID:35020925
- mir16c: (Adult, RNA-seq) PMID:35020925
- mir181c (microRNA 181c): (Adult, RNA-seq) PMID:35020925
- mir187 (microRNA 187): (Adult, RNA-seq) PMID:35020925
- mir18a: (Adult, RNA-seq) PMID:35020925
- mir18b: (Adult, RNA-seq) PMID:35020925
- mir18c (microRNA 18c): (Adult, RNA-seq) PMID:35020925
- mir190b: (Adult, RNA-seq) PMID:35020925
- mir192: (Adult, RNA-seq) PMID:35020925
- mir193b: (Adult, RNA-seq) PMID:35020925
- mir194a: (Adult, RNA-seq) PMID:35020925
- mir194b: (Adult, RNA-seq) PMID:35020925
- mir196b: (Adult, RNA-seq) PMID:35020925
- mir196d: (Adult, RNA-seq) PMID:35020925
- mir19c: (Adult, RNA-seq) PMID:35020925
- mir19d: (Adult, RNA-seq) PMID:35020925
- mir200a: (Adult, RNA-seq) PMID:35020925; (Adult, RT-PCR) PMID:29579206
- mir200b: (Adult, RNA-seq) PMID:35020925; (Adult, RT-PCR) PMID:29579206
- mir200c: (Adult, RNA-seq) PMID:35020925
- mir202 (microRNA 202): (Adult, RT-PCR) PMID:31742346; (Adult, RNA-seq) PMID:35020925
- mir203a: (Adult, RNA-seq) PMID:35020925
- mir203b: (Adult, RNA-seq) PMID:35020925
- mir20b: (Adult, RNA-seq) PMID:35020925
- mir210: (Adult, RNA-seq) PMID:35020925
- mir214a: (Adult, RNA-seq) PMID:35020925
- mir217-1: (Adult, RNA-seq) PMID:35020925
- mir2184: (Adult, RNA-seq) PMID:35020925
- mir2187: (Adult, RNA-seq) PMID:35020925
- mir2187b: (Adult, RNA-seq) PMID:35020925
- mir2188: (Adult, RNA-seq) PMID:35020925
- mir2189: (Adult, RNA-seq) PMID:35020925
- mir218b: (Adult, RNA-seq) PMID:35020925
- mir2191: (Adult, RNA-seq) PMID:35020925
- mir222b: (Adult, RNA-seq) PMID:35020925
- mir222c: (Adult, RNA-seq) PMID:35020925
- mir223: (Adult, RNA-seq) PMID:35020925
- mir22b: (Adult, RNA-seq) PMID:35020925
- mir25 (microRNA 25): (Adult, RNA-seq) PMID:35020925
- mir27a: (Adult, RNA-seq) PMID:35020925
- mir27b: (Adult, RNA-seq) PMID:35020925
- mir27c (microRNA 27c): (Adult, RNA-seq) PMID:35020925
- mir27d: (Adult, RNA-seq) PMID:35020925
- mir301b: (Adult, RNA-seq) PMID:35020925
- mir301c: (Adult, RNA-seq) PMID:35020925
- mir30a: (Adult, RNA-seq) PMID:35020925
- mir30d: (Adult, RNA-seq) PMID:35020925
- mir34a: (Adult, RNA-seq) PMID:35020925; (Adult, RT-PCR) PMID:29232857; 1 more
- mir34b: (Adult, RNA-seq) PMID:35020925
- mir34c: (Adult, RNA-seq) PMID:35020925
- mir363: (Adult, RNA-seq) PMID:35020925
- mir429b: (Adult, RNA-seq) PMID:35020925
- mir454a: (Adult, RNA-seq) PMID:35020925
- mir454b: (Adult, RNA-seq) PMID:35020925
- mir456: (Adult, RNA-seq) PMID:35020925
- mir457a: (Adult, RNA-seq) PMID:35020925
- mir457b (microRNA 457b): (Adult, RNA-seq) PMID:35020925
- mir458: (Adult, RNA-seq) PMID:35020925
- mir459: (Adult, RNA-seq) PMID:35020925
- mir460: (Adult, RNA-seq) PMID:35020925
- mir489: (Adult, RNA-seq) PMID:35020925
- mir7132: (Adult, RNA-seq) PMID:35020925
- mir7133: (Adult, RNA-seq) PMID:35020925
- mir7145: (Adult, RNA-seq) PMID:35020925
- mir7146: (Adult, RNA-seq) PMID:35020925
- mir7147: (Adult, RNA-seq) PMID:35020925
- mir7148: (Adult, RNA-seq) PMID:35020925
- mir725: (Adult, RNA-seq) PMID:35020925
- mir726: (Adult, RNA-seq) PMID:35020925
- mir729: (Adult, RNA-seq) PMID:35020925
- mir730: (Adult, RNA-seq) PMID:35020925
- mir734: (Adult, RNA-seq) PMID:35020925
- mir737: (Adult, RNA-seq) PMID:35020925
- mir7547: (Adult, RNA-seq) PMID:35020925
- mir92b: (Adult, RNA-seq) PMID:35020925
- mir93: (Adult, RNA-seq) PMID:35020925
- mirlet7f: (Adult, RNA-seq) PMID:35020925
- mirlet7j: (Adult, RNA-seq) PMID:35020925
- mkrn1: (Adult, RT-PCR) PMID:21172006
- mkrn2: (Adult, RT-PCR) PMID:21172006
- mkrn4: (Adult, RT-PCR) PMID:21172006
- mkxa: (Adult, RT-PCR) PMID:20014404
- mlh1: (Adult, western) PMID:17237513; (Juvenile:Days 30-44, RT-PCR) PMID:33524105
- mov10a: (Adult, RT-PCR) PMID:35886872
- mov10b.1: (Adult, RT-PCR) PMID:35886872
- mov10b.2: (Adult, RT-PCR) PMID:35886872
- mov10l1: (Adult, RT-PCR) PMID:35886872
- mpeg1.1: (Adult, RT-PCR) PMID:33309050; (Juvenile:Days 45-89, RT-PCR) PMID:33309050
- mrap2a: (Adult, RT-PCR) PMID:36290123; (Adult, RT-PCR) PMID:20138960
- mrap2b: (Adult, RT-PCR) PMID:36290123; (Adult, RT-PCR) PMID:20138960
- msantd2: (Adult, RT-PCR) PMID:35980103
- msh4: (Juvenile:Days 30-44, RT-PCR) PMID:33524105
- mstna: (Adult, RT-PCR) PMID:17289047
- mstnb: (Adult, RT-PCR) PMID:17289047; (Adult, RT-PCR) PMID:15886039
- mt2 (metallothionein 2): (Adult, RT-PCR) PMID:26571427
- mtbl: (Adult, RT-PCR) PMID:26571427
- mtch2: (Adult, RT-PCR) PMID:27468124
- mtf1: (Adult, RT-PCR) PMID:24751692
- mthfr: (Juvenile:Days 30-44, RT-PCR) PMID:38324257
- mtpap: (Adult, RT-PCR) PMID:20859253
- mttp: (Adult, RT-PCR) PMID:15614773
- mycbp2 (MYC binding protein 2): (Adult, RT-PCR) PMID:20143133
- myt1a: (Adult, RT-PCR) PMID:27358179
- myt1lb: (Adult, RT-PCR) PMID:25232846
- naa80: (Adult, RT-PCR) PMID:39384430
- nanog: (Adult, RT-PCR) PMID:35222539; (Adult, RT-PCR) PMID:27125179; 1 more
- nanos2: (Adult, immunohistochemistry) PMID:34932120; (Adult, RT-PCR) PMID:31693487; 5 more
- nanos3: (Adult, RT-PCR) PMID:33309050
- ncoa2: (Adult, RT-PCR) PMID:18248177
- ncor1: (Adult, RT-PCR) PMID:27756201
- ncor2: (Adult, RT-PCR) PMID:27756201
- neo1a: (Adult, RT-PCR) PMID:12351191
- neu1: (Adult, RT-PCR) PMID:30405127
- neu3.1: (Adult, RT-PCR) PMID:30405127
- neu3.2: (Adult, RT-PCR) PMID:30405127
- neu3.3: (Adult, RT-PCR) PMID:30405127
- neu3.4 (sialidase 3 (membrane sialidase), tandem duplicate 4): (Adult, RT-PCR) PMID:30405127
- neu3.5: (Adult, RT-PCR) PMID:30405127
- neu4: (Adult, RT-PCR) PMID:30405127
- nfe2l2a: (Adult, RT-PCR) PMID:22174413
- nfe2l2b: (Adult, RT-PCR) PMID:22174413
- nipsnap1: (Adult, western) PMID:30982665
- nipsnap2: (Adult, western) PMID:30982665
- nkx1-2a: (Adult, RT-PCR) PMID:38798028
- nlgn1: (Adult, RT-PCR) PMID:20034102
- nlgn2a: (Adult, RT-PCR) PMID:20034102
- nlgn2b: (Adult, RT-PCR) PMID:20034102
- nlgn3a: (Adult, RT-PCR) PMID:20034102
- nlgn3b: (Adult, RT-PCR) PMID:20034102
- nlgn4xa (neuroligin 4 X-linked a): (Adult, RT-PCR) PMID:20034102
- nlgn4xb: (Adult, RT-PCR) PMID:20034102
- nme2a (NME/NM23 nucleoside diphosphate kinase 2a): (Adult, RT-PCR) PMID:19852809
- nme2b.1 (NME/NM23 nucleoside diphosphate kinase 2b, tandem duplicate 1): (Adult, RT-PCR) PMID:19852809
- nme2b.2: (Adult, RT-PCR) PMID:19852809
- nme3: (Adult, RT-PCR) PMID:19852809
- nme4: (Adult, RT-PCR) PMID:19852809
- nme5: (Adult, RT-PCR) PMID:19852809
- nme6: (Adult, RT-PCR) PMID:19852809
- nme7: (Adult, RT-PCR) PMID:19852809
- nobox: (Adult, RT-PCR) PMID:35157068
- nos2a: (Adult, RT-PCR) PMID:19501636
- nos2b: (Adult, RT-PCR) PMID:19501636
- npvf: (Adult, RNA in situ) PMID:31048005
- nr0b1: (Juvenile:Days 30-44, RT-PCR) PMID:28203731; (Juvenile:Days 30-44, RNA in situ) PMID:27267667
- nr1h3: (Adult, RT-PCR) PMID:18297735
- nr1i2 (nuclear receptor subfamily 1, group I, member 2): (Adult, RT-PCR) PMID:24121122
- nr5a1a: (Adult, RNA in situ) PMID:33724412
- nr5a1b: (Adult, RT-PCR) PMID:18950725; (Adult, RT-PCR) PMID:15725073; 1 more
- nr5a2 (nuclear receptor subfamily 5, group A, member 2): (Adult, RT-PCR) PMID:18950725
- nr5a5 (nuclear receptor subfamily 5, group A, member 5): (Adult, RT-PCR) PMID:15725073
- nsd2: (Adult, RT-PCR) PMID:20946879
- ntrk2b: (Adult, RT-PCR) PMID:39475794
- nucb2a: (Adult, RT-PCR) PMID:25260251
- nucb2b (nucleobindin 2b): (Adult, RT-PCR) PMID:25260251
- nup133: (Adult, RT-PCR) PMID:30427554
- nup214: (Adult, RT-PCR) PMID:31186352
- oatx: (Adult, RT-PCR) PMID:27519738
- oclna: (Adult, RT-PCR) PMID:20553723
- oclnb: (Adult, RT-PCR) PMID:20553723
- oip5-as1: (Adult, RT-PCR) PMID:31043511; (Adult, RT-PCR) PMID:30011017
- opn1lw1: (Adult, expression assay) PMID:26450929
- opn1lw2: (Adult, expression assay) PMID:26450929
- opn1mw1: (Adult, expression assay) PMID:26450929
- opn1mw2: (Adult, expression assay) PMID:26450929
- opn1mw3: (Adult, expression assay) PMID:26450929
- opn1mw4: (Adult, expression assay) PMID:26450929
- opn1sw1: (Adult, expression assay) PMID:26450929
- opn1sw2: (Adult, expression assay) PMID:26450929
- opn3: (Adult, expression assay) PMID:26450929
- opn4.1 (opsin 4.1): (Adult, expression assay) PMID:26450929
- opn4a: (Adult, expression assay) PMID:26450929
- opn4b: (Adult, expression assay) PMID:26450929
- opn4xa: (Adult, expression assay) PMID:26450929
- opn4xb: (Adult, expression assay) PMID:26450929
- opn5: (Adult, expression assay) PMID:26450929
- opn6a: (Adult, expression assay) PMID:26450929
- opn6b: (Adult, expression assay) PMID:26450929
- opn7a (opsin 7, group member a): (Adult, expression assay) PMID:26450929
- opn7b: (Adult, expression assay) PMID:26450929
- opn7c: (Adult, expression assay) PMID:26450929
- opn7d: (Adult, expression assay) PMID:26450929
- opn8a: (Adult, expression assay) PMID:26450929
- opn8b: (Adult, expression assay) PMID:26450929
- opn8c (opsin 8, group member c): (Adult, expression assay) PMID:26450929
- opn9 (opsin 9): (Adult, expression assay) PMID:26450929
- otpb: (Adult, RT-PCR) PMID:17074092
- otud6b: (Adult, RT-PCR) PMID:34183367
- oxr1a: (Adult, RT-PCR) PMID:32987694; (Adult, RT-PCR) PMID:34111665
- oxr1b: (Adult, RT-PCR) PMID:34111665
- pafah1b1a: (Adult, RNA-seq) PMID:34083748; (Adult, RT-PCR) PMID:19657569
- pafah1b1b: (Adult, RNA-seq) PMID:34083748; (Adult, RT-PCR) PMID:19657569
- pappa2: (Adult, RT-PCR) PMID:25236600
- pappab: (Adult, RT-PCR) PMID:23430244
- paqr7b: (Juvenile:Days 45-89, RT-PCR) PMID:18957293; (Juvenile:Days 45-89, western) PMID:18957293
- paqr8: (Juvenile:Days 45-89, western) PMID:18957293; (Juvenile:Days 45-89, RT-PCR) PMID:18957293
- parapinopsina: (Adult, expression assay) PMID:26450929
- parapinopsinb: (Adult, expression assay) PMID:26450929
- parietopsin: (Adult, expression assay) PMID:26450929
- park7: (Adult, RT-PCR) PMID:17166173
- parn: (Adult, RT-PCR) PMID:37340076
- pax10: (Adult, RT-PCR) PMID:24951566
- pax6a: (Adult, RT-PCR) PMID:24951566
- pax6b: (Adult, RT-PCR) PMID:24951566
- pbx1a (pre-B-cell leukemia homeobox 1a): (Adult, RT-PCR) PMID:20108353
- pcgf5a: (Adult, RT-PCR) PMID:29985950
- pcgf5b: (Adult, RT-PCR) PMID:29985950
- pcgf6: (Adult, RT-PCR) PMID:29985950
- pcmt1: (Adult, RT-PCR) PMID:33552132
- pcmtl: (Adult, RT-PCR) PMID:33552132
- pcna (proliferating cell nuclear antigen): (Adult, western) PMID:16028068; (Adult, immunohistochemistry) PMID:16002344; 3 more
- pcsk2: (Adult, RT-PCR) PMID:19332069
- pde5aa (phosphodiesterase 5A, cGMP-specific, a): (Adult, RT-PCR) PMID:31654676
- pde9aa: (Adult, RT-PCR) PMID:32826058
- pde9ac: (Adult, RT-PCR) PMID:32826058
- pgr: (Adult, RNA in situ) PMID:19741208; (Adult, RT-PCR) PMID:19741205; 2 more
- pgrmc1: (Adult, RT-PCR) PMID:30319543
- pgrmc2: (Adult, RT-PCR) PMID:31301284
- phf6: (Adult, RT-PCR) PMID:33251223
- pinx1: (Adult, northern) PMID:18583067; (Adult, RT-PCR) PMID:18583067
- piwil1: (Juvenile:Days 30-44, RT-PCR) PMID:28893856; (Adult, western) PMID:17418787; 15 more
- piwil2: (Juvenile:Days 30-44, immunohistochemistry) PMID:31533925; (Adult, western) PMID:31533925; 1 more
- plekhf2 (pleckstrin homology and FYVE domain containing 2): (Adult, RT-PCR) PMID:35863537
- polm: (Adult, RT-PCR) PMID:17701034
- poln: (Adult, RT-PCR) PMID:26269593; (Adult, northern) PMID:26269593
- polq: (Adult, RT-PCR) PMID:26269593
- pomca: (Adult, RT-PCR) PMID:36290123
- pomcb: (Adult, RT-PCR) PMID:36290123
- pomt1: (Adult, RT-PCR) PMID:20466645
- pomt2: (Adult, RT-PCR) PMID:20466645
- pou5f3: (Larval:Days 21-29, RNA in situ) PMID:24040125
- pparg: (Adult, RNA-seq) PMID:33589679; (Adult, RT-PCR) PMID:33589679
- ppm1f: (Adult, western) PMID:19527677
- ppp2r3a (protein phosphatase 2, regulatory subunit B'', alpha): (Adult, RT-PCR) PMID:27845735
- prkg1a: (Adult, RT-PCR) PMID:30269816
- prkg1b: (Adult, RT-PCR) PMID:30269816
- prkg2: (Adult, RT-PCR) PMID:30269816
- prkg3: (Adult, RT-PCR) PMID:30269816
- prl2: (Adult, RT-PCR) PMID:19854191
- prmt1: (Adult, RT-PCR) PMID:21214862
- prmt5: (Juvenile:Days 30-44, immunohistochemistry) PMID:31533925; (Adult, immunohistochemistry) PMID:31533925; 1 more
- prom1a: (Adult, RT-PCR) PMID:20503380
- prom1b: (Adult, RT-PCR) PMID:20503380
- prox1a: (Adult, RT-PCR) PMID:18331627
- prox2 (prospero homeobox 2): (Adult, RT-PCR) PMID:19035352
- prrc1: (Adult, western) PMID:20018846
- prrx1a: (Adult, expression assay) PMID:24486528
- prrx1b: (Adult, expression assay) PMID:24486528
- ptgdsb.1: (Adult, RNA in situ) PMID:24920039; (Adult, RT-PCR) PMID:24920039; 1 more
- ptger1a: (Adult, RT-PCR) PMID:22617193; (Adult, RT-PCR) PMID:24920039
- ptger1b: (Adult, RT-PCR) PMID:22617193
- ptger1c: (Adult, RT-PCR) PMID:23892039; (Adult, RT-PCR) PMID:22617193
- ptger2a: (Adult, RT-PCR) PMID:24920039
- ptger2b: (Adult, RT-PCR) PMID:23770421
- ptger3 (prostaglandin E receptor 3 (subtype EP3)): (Adult, RT-PCR) PMID:24920039
- ptger4a: (Adult, RT-PCR) PMID:24920039
- ptges2: (Juvenile:Days 30-44, RT-PCR) PMID:24920039; (Adult, RNA in situ) PMID:24920039; 1 more
- ptgfr: (Adult, RT-PCR) PMID:22617193
- ptgir: (Adult, RT-PCR) PMID:23770421
- ptgs1: (Juvenile:Days 30-44, RT-PCR) PMID:24920039; (Adult, RT-PCR) PMID:24920039; 2 more
- ptgs2a: (Juvenile:Days 30-44, RT-PCR) PMID:24920039; (Adult, RT-PCR) PMID:12011329; 2 more
- ptgs2b (prostaglandin-endoperoxide synthase 2b): (Juvenile:Days 30-44, RT-PCR) PMID:24920039; (Adult, RT-PCR) PMID:24920039; 1 more
- pth1r: (Adult, RT-PCR) PMID:25872007
- pth2ra: (Adult, RT-PCR) PMID:25872007
- pth3r: (Adult, RT-PCR) PMID:25872007
- ptmaa: (Adult, RT-PCR) PMID:26450176
- ptmab: (Adult, RT-PCR) PMID:26450176
- ptpro: (Adult, RT-PCR) PMID:23361036
- pum2: (Adult, western) PMID:21660475; (Adult, RNA in situ) PMID:21660475; 1 more
- pycard: (Adult, RT-PCR) PMID:39916610
- rab1ab: (Adult, RT-PCR) PMID:25985063
- rab35b: (Adult, RT-PCR) PMID:25985063
- rack1: (Adult, RT-PCR) PMID:34252160
- rad51: (Adult, western) PMID:28512217; (Juvenile:Days 30-44, RT-PCR) PMID:33524105
- rad52: (Juvenile:Days 30-44, RT-PCR) PMID:33524105
- rag1: (Adult, RT-PCR) PMID:16996591
- rag2: (Adult, RT-PCR) PMID:16996591; (Adult, RNA in situ) PMID:16996591
- raraa: (Adult, RT-PCR) PMID:18158153
- rarga: (Adult, RT-PCR) PMID:18158153
- rb1: (Adult, RNA in situ) PMID:30763280
- rbbp4: (Adult, RT-PCR) PMID:29985950
- rbp5: (Adult, RT-PCR) PMID:15509725
- rbp7a: (Adult, RT-PCR) PMID:20398800
- rbp7b: (Adult, RT-PCR) PMID:20398800
- rbpms2b: (Adult, RT-PCR) PMID:17374843
- rec8a: (Juvenile:Days 30-44, RT-PCR) PMID:33524105
- rec8b: (Juvenile:Days 30-44, RT-PCR) PMID:33524105
- reep5: (Adult, RT-PCR) PMID:24920039
- rgra: (Adult, expression assay) PMID:26450929
- rgrb: (Adult, expression assay) PMID:26450929
- rho: (Adult, expression assay) PMID:26450929
- rhoab: (Adult, northern) PMID:16019189
- rhol: (Adult, expression assay) PMID:26450929
- ripk1l: (Adult, RT-PCR) PMID:35981661
- rln1: (Adult, RT-PCR) PMID:22671140
- rln3a: (Adult, RT-PCR) PMID:19780785; (Adult, RT-PCR) PMID:18852059
- rln3b: (Adult, RT-PCR) PMID:20015397; (Adult, RT-PCR) PMID:19780785
- rnasel3: (Adult, RT-PCR) PMID:17347156
- rnaset2 (ribonuclease T2): (Adult, RT-PCR) PMID:19619322
- rnaset2l: (Adult, RT-PCR) PMID:19619322
- rnf2: (Adult, RT-PCR) PMID:29985950
- rnu6-z2: (Adult, RT-PCR)
- rnu6-z3: (Adult, RT-PCR)
- ropn1l: (Larval:Days 21-29, RNA in situ) PMID:19936986; (Adult, RT-PCR) PMID:19936986
- ror1: (Adult, RT-PCR) PMID:30242697
- rp2: (Adult, RT-PCR) PMID:19852809; (Adult, RT-PCR) PMID:21282572
- rpgra: (Adult, RT-PCR) PMID:19955120
- rpgrb: (Adult, RT-PCR) PMID:26431479; (Adult, RT-PCR) PMID:19955120
- rrh: (Adult, expression assay) PMID:26450929
- rrm2: (Adult, RT-PCR) PMID:21887375
- rrm2b: (Adult, RT-PCR) PMID:21194559
- rsad2: (Adult, RT-PCR) PMID:36309322
- rspo1: (Juvenile:Days 30-44, RT-PCR) PMID:24920039; (Adult, RT-PCR) PMID:38242380; 1 more
- rxfp1: (Adult, RT-PCR) PMID:21158758
- rxfp2a: (Adult, RNA-seq) PMID:33589679; (Adult, RT-PCR) PMID:33589679
- rxfp2b: (Adult, RNA-seq) PMID:33589679; (Adult, RT-PCR) PMID:33589679
- rxfp3.2a: (Adult, RT-PCR) PMID:18852059
- rxrba: (Adult, RT-PCR) PMID:18158153
- rxrbb: (Adult, RT-PCR) PMID:18158153
- sap30l: (Adult, RT-PCR) PMID:22821512
- sat1a.1: (Adult, RT-PCR) PMID:23326562
- sat1a.2: (Adult, RT-PCR) PMID:23326562
- sat1b (spermidine/spermine N1-acetyltransferase 1b): (Adult, RT-PCR) PMID:23326562
- scn4aa: (Adult, RT-PCR) PMID:16303569
- sel1l: (Adult, RT-PCR) PMID:29215726
- selenbp1: (Adult, RT-PCR) PMID:29738878
- sema4d: (Adult, RT-PCR) PMID:23466355
- shox: (Adult, RT-PCR) PMID:25483930
- si:ch211-213d14.3: (Adult, RT-PCR) PMID:31043511
- si:ch211-246i5.4: (Adult, RT-PCR) PMID:25485542
- si:ch73-89b15.3: (Adult, RT-PCR) PMID:33662568
- si:dkey-233k19.3 (si:dkey-233k19.3): (Adult, RNA in situ) PMID:29741156
- si:dkey-30c15.17: (Adult, RT-PCR) PMID:33662568
- sinhcaf (SIN3-HDAC complex associated factor): (Adult, RT-PCR) PMID:35532311
- slbp: (Adult, RT-PCR) PMID:30185624
- slc12a10.2 (solute carrier family 12 member 10, tandem duplicate 2): (Adult, RT-PCR) PMID:23636770
- slc12a3: (Adult, RT-PCR) PMID:23636770
- slc19a1: (Juvenile:Days 30-44, RT-PCR) PMID:38324257
- slc22a16: (Adult, RT-PCR) PMID:27519738
- slc22a3: (Adult, RT-PCR) PMID:27519738
- slc22a5: (Adult, RT-PCR) PMID:27519738
- slc22a6l: (Adult, RT-PCR) PMID:27519738
- slc22a7a: (Adult, RT-PCR) PMID:27519738
- slc22a7b.1: (Adult, RT-PCR) PMID:27519738
- slc22a7b.2: (Adult, RT-PCR) PMID:27519738
- slc22a7b.3: (Adult, RT-PCR) PMID:27519738
- slc22a7b.4 (solute carrier family 22 member 7b, tandem duplicate 4): (Adult, RT-PCR) PMID:27519738
- slc2a10: (Adult, RT-PCR) PMID:21553381
- slc2a12: (Adult, RT-PCR) PMID:25326603
- slc2a1b: (Adult, RNA-seq) PMID:34083748
- slc2a2: (Adult, RT-PCR) PMID:19776250
- slc46a1: (Juvenile:Days 30-44, RT-PCR) PMID:38324257
- slc48a1a: (Adult, RT-PCR) PMID:30248094
- slc48a1b: (Adult, RT-PCR) PMID:30248094
- slc7a6os: (Adult, RT-PCR) PMID:25803583
- slc8a1b: (Adult, RT-PCR) PMID:17915033
- slc8a4a: (Adult, RT-PCR) PMID:17915033
- slc9a2: (Adult, RT-PCR) PMID:17913841
- slc9a7: (Adult, RT-PCR) PMID:17913841
- slc9a8 (solute carrier family 9 member 8): (Adult, RT-PCR) PMID:17913841
- smad4a: (Adult, RT-PCR) PMID:27477184
- smc1b: (Adult, RT-PCR) PMID:34434933; (Juvenile:Days 30-44, RT-PCR) PMID:33524105
- smim20 (small integral membrane protein 20): (Adult, RT-PCR) PMID:32208925
- smyd3: (Adult, RT-PCR) PMID:21887258
- smyd5: (Adult, RT-PCR) PMID:27377701
- sncb: (Adult, RT-PCR) PMID:19235732
- sncga: (Adult, RT-PCR) PMID:19235732
- sncgb: (Adult, RT-PCR) PMID:19235732
- soat1 (sterol O-acyltransferase 1): (Adult, RT-PCR) PMID:27936201
- soat2: (Adult, RT-PCR) PMID:27936201
- socs1a: (Adult, RT-PCR) PMID:21421851
- sod3a: (Adult, RT-PCR) PMID:33476796
- sox11a: (Adult, RT-PCR) PMID:33061816
- sox11b: (Adult, RT-PCR) PMID:17374843; (Adult, RT-PCR) PMID:33061816
- sox21b: (Adult, RT-PCR) PMID:21492149
- sox5: (Adult, RT-PCR) PMID:15981199
- sox9a: (Juvenile:Days 30-44, RNA in situ) PMID:15939378; (Larval:Days 21-29, RT-PCR) PMID:28893856; 15 more
- sox9b: (Juvenile:Days 30-44, RT-PCR) PMID:28203731; (Adult, RT-PCR) PMID:15818483; 1 more
- sp1: (Adult, western) PMID:21040790
- spaca4l: (Larval:Days 21-29, RNA in situ) PMID:19936986; (Adult, RT-PCR) PMID:19936986
- spata2 (spermatogenesis associated 2): (Adult, RT-PCR) PMID:17486545
- spata4: (Adult, RT-PCR) PMID:16038605
- spo11: (Juvenile:Days 30-44, RT-PCR) PMID:33524105
- spsb1: (Adult, RNA in situ) PMID:19184407; (Adult, RT-PCR) PMID:19184407
- spsb4a (splA/ryanodine receptor domain and SOCS box containing 4a): (Adult, RT-PCR) PMID:19184407; (Adult, RNA in situ) PMID:19184407
- sptan1: (Adult, RNA-seq) PMID:34083748
- srd5a2b: (Adult, RT-PCR) PMID:29579206
- st3gal1: (Adult, RT-PCR) PMID:25534026; (Adult, RT-PCR) PMID:30405127
- st3gal2: (Adult, RT-PCR) PMID:25534026; (Adult, RT-PCR) PMID:30405127
- st3gal3a: (Adult, RT-PCR) PMID:30405127
- st3gal3b: (Adult, RT-PCR) PMID:25534026
- st3gal4 (ST3 beta-galactoside alpha-2,3-sialyltransferase 4): (Adult, RT-PCR) PMID:30405127
- st3gal5: (Adult, RT-PCR) PMID:25534026; (Adult, RT-PCR) PMID:30405127
- st3gal7: (Adult, RT-PCR) PMID:30405127; (Adult, RT-PCR) PMID:25534026
- st3gal8: (Adult, RT-PCR) PMID:30405127; (Adult, RT-PCR) PMID:25534026
- st6gal1 (ST6 beta-galactosamide alpha-2,6-sialyltranferase 1): (Adult, RT-PCR) PMID:30405127
- st6gal2a (ST6 beta-galactosamide alpha-2,6-sialyltranferase 2a): (Adult, RT-PCR) PMID:30405127
- st6gal2b: (Adult, RT-PCR) PMID:30405127
- st6galnac1.1: (Adult, RT-PCR) PMID:30405127
- st6galnac1.2: (Adult, RT-PCR) PMID:30405127
- st6galnac4 (ST6 (alpha-N-acetyl-neuraminyl-2,3-beta-galactosyl-1,3)-N-acetylgalactosaminide alpha-2,6-sialyltransferase 4): (Adult, RT-PCR) PMID:30405127
- st6galnac5a (ST6 (alpha-N-acetyl-neuraminyl-2,3-beta-galactosyl-1,3)-N-acetylgalactosaminide alpha-2,6-sialyltransferase 5a): (Adult, RT-PCR) PMID:30405127
- st6galnac5b: (Adult, RT-PCR) PMID:30405127
- st8sia2: (Adult, RT-PCR) PMID:30405127
- st8sia4: (Adult, RT-PCR) PMID:30405127
- st8sia6: (Adult, RT-PCR) PMID:30405127
- st8sia7.1: (Adult, RT-PCR) PMID:30405127
- star: (Juvenile:Days 30-44, RT-PCR) PMID:28203731; (Adult, RT-PCR) PMID:39475794; 8 more
- stau1: (Adult, northern) PMID:15567725; (Adult, RNA in situ) PMID:15567725
- stra6: (Adult, RT-PCR) PMID:25687389
- strada: (Adult, RNA-seq) PMID:34083748
- stub1: (Adult, RT-PCR) PMID:34630034
- suz12a: (Adult, RT-PCR) PMID:29985950
- suz12b (SUZ12 polycomb repressive complex 2 subunit b): (Adult, RT-PCR) PMID:29985950
- syce2: (Adult, RT-PCR) PMID:15737632; (Adult, RNA in situ) PMID:15737632
- sycp1 (synaptonemal complex protein 1): (Juvenile:Days 30-44, RT-PCR) PMID:33524105
- sycp2: (Adult, western) PMID:32092049; (Adult, expression assay) PMID:32092049; 2 more
- sycp3 (synaptonemal complex protein 3): (Adult, immunohistochemistry) PMID:34932120; (Adult, immunohistochemistry) PMID:33524105; 20 more
- tac1 (tachykinin precursor 1): (Adult, RT-PCR) PMID:22430310
- tac3a: (Adult, RT-PCR) PMID:22430310; (Adult, RT-PCR) PMID:22689988
- tac3b: (Adult, RT-PCR) PMID:22689988; (Adult, RT-PCR) PMID:22430310
- tacr3a: (Adult, RT-PCR) PMID:22689988
- tacr3l (tachykinin receptor 3-like): (Adult, RT-PCR) PMID:22689988
- tars2: (Adult, RT-PCR) PMID:37454282
- tbxa2r: (Adult, RT-PCR) PMID:23892039
- tcf7l2: (Adult, RT-PCR) PMID:31829936
- tdrd1: (Adult, western) PMID:21743441
- tdrd12: (Adult, RNA in situ) PMID:28590408; (Adult, RT-PCR) PMID:28590408
- tekt1: (Adult, RNA in situ) PMID:18335061
- tent2: (Adult, RT-PCR) PMID:20859253
- tent4a: (Adult, RT-PCR) PMID:20859253
- tent4b: (Adult, RT-PCR) PMID:20859253
- tesmin: (Adult, RT-PCR) PMID:35293264
- thpo: (Adult, RT-PCR) PMID:24869937
- thraa (thyroid hormone receptor alpha a): (Adult, western) PMID:26802880; (Adult, RT-PCR) PMID:30817317; 1 more
- thrab: (Adult, RT-PCR) PMID:17583703; (Adult, western) PMID:26802880
- thrb: (Adult, RT-PCR) PMID:30817317
- tlr18: (Adult, RT-PCR) PMID:14687933
- tlr3 (toll-like receptor 3): (Adult, RT-PCR) PMID:14687933
- tlr4ba: (Adult, RT-PCR) PMID:14687933
- tlr7: (Adult, RT-PCR) PMID:14687933
- tlr8a: (Adult, RT-PCR) PMID:14687933
- tlr9: (Adult, RT-PCR) PMID:14687933
- tmem218: (Adult, RT-PCR) PMID:35137054
- tmem39b: (Adult, RT-PCR) PMID:36232766
- tmem47: (Adult, RT-PCR) PMID:23726886
- tmtops2a: (Adult, expression assay) PMID:26450929
- tmtops2b: (Adult, expression assay) PMID:26450929
- tmtops3a: (Adult, expression assay) PMID:26450929
- tmtops3b: (Adult, expression assay) PMID:26450929
- tmtopsa: (Adult, expression assay) PMID:26450929
- tmtopsb: (Adult, expression assay) PMID:26450929
- tnfa: (Juvenile:Days 45-89, RT-PCR) PMID:33309050; (Adult, RT-PCR) PMID:33309050
- tnfsf10: (Adult, RT-PCR) PMID:38242380
- tp53: (Adult, RT-PCR) PMID:29579206; (Adult, RT-PCR) PMID:28856758; 2 more
- tp53bp2a: (Adult, RT-PCR) PMID:24362258
- tp53bp2b: (Adult, RT-PCR) PMID:24362258
- tp63: (Adult, RT-PCR) PMID:12859970
- tp73: (Adult, RT-PCR) PMID:12859970
- tpi1b: (Adult, RT-PCR) PMID:25985063
- tpte: (Adult, RT-PCR) PMID:17374843; (Adult, RT-PCR) PMID:36088390
- trim13: (Adult, RT-PCR) PMID:21789205
- trim25: (Adult, RT-PCR) PMID:21789205
- trim33: (Adult, RT-PCR) PMID:21789205
- trim3a: (Adult, RT-PCR) PMID:22300786
- trim55a: (Adult, RT-PCR) PMID:25448676
- trim55b: (Adult, RT-PCR) PMID:25448676
- trim59: (Adult, RT-PCR) PMID:21789205
- trim63a: (Adult, RT-PCR) PMID:25448676
- trim63b: (Adult, RT-PCR) PMID:25448676
- trim69: (Adult, RT-PCR) PMID:27031046
- trpa1b: (Adult, RT-PCR) PMID:39587668
- trpm6 (transient receptor potential cation channel, subfamily M, member 6): (Adult, RT-PCR) PMID:23636770
- trpv1: (Adult, RT-PCR) PMID:23943873
- trpv4: (Adult, RT-PCR) PMID:23943873
- trpv6: (Adult, RT-PCR) PMID:23943873
- tsga10: (Juvenile:Days 45-89, RNA in situ) PMID:32149372
- tspan36: (Adult, RT-PCR) PMID:24734316
- tspan3a: (Adult, RT-PCR) PMID:24734316
- tspan3b: (Adult, RT-PCR) PMID:24734316
- tspo: (Adult, RT-PCR) PMID:19723704
- ttn.2: (Adult, immunohistochemistry) PMID:22985877
- tuba7l: (Adult, RT-PCR) PMID:17374843
- tulp3: (Adult, RT-PCR) PMID:35397207
- tut1: (Adult, RT-PCR) PMID:20859253
- tut4: (Adult, RT-PCR) PMID:20859253
- tut7: (Adult, RT-PCR) PMID:20859253
- ucn1 (urocortin 1): (Adult, RT-PCR) PMID:18403048
- ucn3l: (Adult, RT-PCR) PMID:20533356
- ugt1a1: (Adult, RT-PCR) PMID:24728488
- ugt1a4: (Adult, RT-PCR) PMID:24728488
- ugt1ab: (Adult, RT-PCR) PMID:24728488
- ugt1b1 (UDP glucuronosyltransferase 1 family, polypeptide B1): (Adult, RT-PCR) PMID:24728488
- ugt1b7: (Adult, RT-PCR) PMID:24728488
- ugt2a1: (Adult, RT-PCR) PMID:24728488
- ugt2a2: (Adult, RT-PCR) PMID:24728488
- ugt2a3: (Adult, RT-PCR) PMID:24728488
- ugt2a5: (Adult, RT-PCR) PMID:24728488
- ugt2b1: (Adult, RT-PCR) PMID:24728488
- ugt2b3: (Adult, RT-PCR) PMID:24728488
- ugt2b5: (Adult, RT-PCR) PMID:24728488
- ugt2b6: (Adult, RT-PCR) PMID:24728488
- ugt5a1: (Adult, RT-PCR) PMID:24728488
- ugt5a2: (Adult, RT-PCR) PMID:24728488
- ugt5a4: (Adult, RT-PCR) PMID:24728488
- ugt5a5: (Adult, RT-PCR) PMID:24728488
- ugt5b4: (Adult, RT-PCR) PMID:24728488
- ugt5c1: (Adult, RT-PCR) PMID:24728488
- ugt5c2: (Adult, RT-PCR) PMID:24728488
- ugt5c3: (Adult, RT-PCR) PMID:24728488
- ugt5d1: (Adult, RT-PCR) PMID:24728488
- ugt5e1: (Adult, RT-PCR) PMID:24728488
- ugt5f1: (Adult, RT-PCR) PMID:24728488
- ugt5g1: (Adult, RT-PCR) PMID:24728488
- uhrf1: (Adult, RT-PCR) PMID:17242348
- usb1: (Adult, RT-PCR) PMID:26522474
- uts2r3: (Adult, RT-PCR) PMID:36736605
- valopa: (Adult, expression assay) PMID:26450929
- valopb: (Adult, expression assay) PMID:26450929
- vdra: (Adult, RT-PCR) PMID:23029160; (Adult, RT-PCR) PMID:28514663
- vdrb: (Adult, RT-PCR) PMID:28514663; (Adult, RT-PCR) PMID:23029160
- vip: (Adult, RT-PCR) PMID:18757498
- vipr1b: (Adult, RT-PCR) PMID:15713535; (Adult, RT-PCR) PMID:18757498
- vipr2: (Adult, RT-PCR) PMID:18757498
- vtg1: (Adult, RNA in situ) PMID:15979250
- vtg7: (Adult, northern) PMID:15979250
- wdr81: (Adult, RT-PCR) PMID:27390838
- wnt4: (Adult, RT-PCR) PMID:24920039; (Juvenile:Days 30-44, RT-PCR) PMID:24920039
- wt1a: (Adult, RT-PCR) PMID:30300574; (Adult, RT-PCR) PMID:29579206; 1 more
- wt1b: (Adult, RT-PCR) PMID:16292775
- xiap: (Adult, RT-PCR) PMID:33589679
- ypel3 (yippee-like 3): (Adult, RT-PCR) PMID:38242380
- zbtb16a (zinc finger and BTB domain containing 16a): (Adult, western) PMID:21402175; (Adult, RT-PCR) PMID:28893856; 1 more
- zgc:100846: (Adult, RT-PCR) PMID:23720273
- znf219: (Adult, RT-PCR) PMID:24155663
- znf365: (Adult, western) PMID:29042450; (Adult, RT-PCR) PMID:29042450
- zranb2: (Adult, RT-PCR) PMID:26740623

Further genes annotated to more specific terms (10):
edrf1, fanca, fancg, krt18a.1, larp1b, ngfb, ntrk1, phc2a, rbm46, sumo3b

Structure: testis
Male reproductive organ. Adult zebrafish testes are paired organs forming elongated structures, internally organized into tubules. These tubules are formed by seminiferous epithelium containing cysts of spermatogonia and spermatocytes surrounded by somatic support cells, called Sertoli cells. Cysts are arranged around a lumen containing spermatozoa that is connected to the efferent ducts. The interstitial regions between the tubules contain the steroid-producing Leydig cells, connective tissue, and blood vessels.
Identifier: ZFA:0000598
Synonyms: testes
Parent terms: is a gonad; part of male organism; part of endocrine system
Child terms with annotated genes: spermatid (7); seminiferous tubule (1); spermatogenic cyst (44); spermatocyte (38)
